microRNA: hsa-miR-130a-5p
Species: Homo sapiens
Database: DIANA-TarBase v9

Targets supported by HITS-CLIP (132):
WNK1, POLR1A, CDK5R2, HNRNPDL, ZBED6, TAF4, DYNC1I1, MFF, PM20D2, KIF21A, HIF1A, CEP170, TGFB2, GLS, TRIO, RIMS4, USP9X, TTN, GSN, WDPCP, ATP2A2, EIF1, FBXL4, SSBP3, CUL2,
ANK3, SNX5, STXBP5L, DNM3, NFIB, SLAIN2, EIF4B, N4BP2, TP53BP1, MAN1A2, AMER2, CDC34, PNN, TNKS, ITSN1, NFYA, PRPF40A, NSD1, ETF1, GOLGA4, TLN2, ERO1A, ARHGEF3, RCAN2, CIAPIN1,
SAT1, CPEB2, FRY, ASH2L, DOCK7, RPL17, BICRA, ABI2, SPEN, ZC3H11A, NCOR1, PLXNA1, NFAT5, SPTBN1, ARMCX5, RUNX1T1, SAE1, SELENON, ANK2, H2AC21, ROCK2, MAP1B, RAB21, ZC3H15, M6PR,
RPL17-C18orf32, MACF1, KMT2D, SETD1A, ACVR2B, EIF4G3, DNM2, HNRNPA2B1, TUBA1A, CYP4V2, SLC4A4, SREK1, RRAGA, DNAJC12, NCAM2, ZBTB18, WDR17, AKAP9, HSP90AB1, PABPC1, ENC1, FOXG1, NOL4, PRDX1, FBXO32,
EBAG9, C3orf70, SPDL1, ABCB7, MMAA, ADAM10, NBAS, KRT8, ADAM9, TAOK1, DYNC2H1, KRT7, SYT4, RNF144A, EML5, FKBP9, ENSG00000284292, TM9SF3, ARPC1A, KDM5B, CLOCK, CPEB4, RYR2, ANAPC16, DENND4A,
GABPB2, DST, ANKRD27, YWHAG, AKAP11, VPS50, CEP350

Targets supported by PAR-CLIP (23):
ADGRL2, ARRDC3, BLCAP, CLYBL, DDX6, ETNK1, FNIP1, HERC2, HIBADH, HMGA2, MPPED2, NR3C1, PAX9, PRTG, RAD18, RBM26, RXRB, SLC3A1, SLF2, TIMM44, TXNDC12, XRN1, ZMAT3
